Organism: Homo sapiens
Source: Enrichr library CellMarker Augmented 2021
Set type: marker genes of a cell type
Resource: http://biocc.hrbmu.edu.cn/CellMarker/

Genes (103):
AIF1 AOAH AQP9 BIN2 C1orf162 C1QA C1QB C3AR1 C5AR1 CCL4 CCR1 CCR5 CCR7 CD14 CD163 CD300A CD300LF CD4 CD53 CD68 CD84 CD86 CD93 CLEC10A CLEC12A
CLEC5A CLEC7A CSF1R CSF2RB CTSS CYBB CYTH4 DOK2 EVI2B FCER1G FCGR2A FCGR2B FCGR2C FCGR3A FGD2 FGL2 FGR FOLR2 FPR3 GIMAP4 GIMAP5 GIMAP6 GIMAP7 GIMAP8 HAVCR2
HCK HK3 HLA-DPA1 HLA-DPB1 HLA-DRA IGSF6 IL10RA ITGAM ITGAX ITGB2 JAML LAIR1 LAPTM5 LCP2 LGALS9 LILRB1 LILRB2 LILRB4 LILRB5 LRRC25 LSP1 LY86 LYZ MNDA MPEG1
MRC1 MS4A14 MS4A4A MS4A6A MS4A7 MYO1F NCF1 NCF2 NCF4 NCKAP1L PARVG PECAM1 PLEK PTPRC RNASE6 SASH3 SIGLEC1 SIGLEC7 SIGLEC9 SLA SLAMF8 SPI1 TFEC TLR8 TNFRSF1B
TYROBP VSIG4 WDFY4

Gene list: Macrophage:Intervertebral Disc
